Human rhinovirus A57 2A
Homo sapiens, Enrichr library Virus-Host PPI P-HIPSTer 2020

Set type: human proteins that interact, or are predicted to interact, with a virus or viral protein
Resource: http://phipster.org/

Genes (12):
STAT1, YWHAE, YWHAH, YWHAQ, STAT3, SRC, YWHAG, GRB2, SFN, ARHGEF4, YWHAB, YWHAZ
